Organism: Mus musculus
Source: MSigDB 2026.2.Mm, Mammalian Phenotype Ontology

Members (12):
Atp2c1, Cacna1s, Cisd2, Cmya5, Col6a3, Col8a2, Dmd, Dmpk, Kcnd3, Klhl31, Mtmr14, Mto1

Set: MP_DILATED_ENDOPLASMIC_RETICULUM
the luminal space of the endoplasmic reticulum is increased in volume or area, usually with an increase in contained fluid
Exact source: MP:0031687
